Organism: Homo sapiens
Source: miEAA, miRTarBase mature

microRNAs (14):
hsa-miR-1-3p, hsa-miR-150-3p, hsa-miR-200a-5p, hsa-miR-200b-5p, hsa-miR-3974, hsa-miR-499a-3p, hsa-miR-499b-3p, hsa-miR-505-3p, hsa-miR-5579-5p, hsa-miR-600, hsa-miR-6814-5p, hsa-miR-6849-3p, hsa-miR-7153-3p, hsa-miR-96-5p

microRNA set: SRXN1
